Set: 16440291-SuppTable1
Species: Homo sapiens
Database: Harmonizome dataset GeneSigDB Published Gene Signatures
Study: PMID:16440291
Link: http://genesigdb.org/genesigdb/signaturedetail.jsp?signatureId=16440291-SuppTable1
Set type: PubMedID
Association: gene-PubMedID associations by PubMedID of publication reporting gene signature
Measurement: association by data aggregation

Genes (208):
IGFBP5 FXYD6 MYLK F13A1 FABP4 APLNR MAN1C1 ICAM2 RNASE1 ZFP36L2 PMP22 LYVE1 CD3E CAV1 A2M CCR2 GATA3 CHRDL1 NRP1 FAM13A GIMAP6 ACKR1 STAT4 KLF11 CDH5
AOC3 LDB2 IGFBP4 FLRT2 GP1BA C1QB COL4A1 ZNF423 MYL9 KCTD12 GPR171 CRIM1 PTGER4 CD36 TXNIP GATA6 ADARB1 SVEP1 CDH11 CXCL2 DAB2 PECAM1 THBD LAMA4 TYROBP
CCL19 TSPAN4 IL33 HSD17B11 MAP1B PLAAT3 IGFBP7 MGP KANK2 CETP ADH1B DLC1 NID1 MATN2 AQP1 SOCS2 HOXC6 COCH CPVL PLTP STOM RHOB PRKAR2B TFPI PDE2A
IL11RA C4B TGFBR3 LEPR TNFRSF25 GNG11 CCR7 PLSCR4 RASA4 APOE ERG CXCL5 VWF TGFBR2 GUCY1B1 ABCA1 RGL1 EDNRB ITK ID2 CLEC4M LAT TNS1 SELENOP EPS8
CCL21 ADGRL4 SIGLEC1 STAB1 CSGALNACT1 EPAS1 NR2F2 CD14 TAGLN RGCC ADGRA2 P2RY13 PTPRE MS4A4A AMIGO2 GHR FERMT2 IL6ST GPRASP1 TNFSF11 AXL AKAP12 CST3 MS4A6A BCL11B
CEMIP TSPAN7 FCGRT MEOX1 SELPLG FCER1G CD209 ZFPM2 TIE1 LEF1 ZBTB16 LPL P2RY14 ZCCHC24 KLF2 CALD1 NTS LHFPL6 PROS1 LAMC1 TMEM47 NPY1R SELENBP1 TIMP3 MRC1
CXCL12 CYP1B1 CD163 STAB2 SGCE ARHGAP29 RGS5 NELL2 ADGRF5 C7 CD93 SDC3 GNS PRKCA COL4A2 NFIB GPRC5B ETS2 LGMN LMOD1 CTSC NRN1 ENG TFPI2 F8
IGFBP3 PLA1A IL7R MIDEAS TGFBI SERPING1 GIMAP4 CLEC10A DPT CCL15 PLVAP NR2F1 CD302 SPARCL1 LRRN3 CLDN5 ACTA2 TPM1 LCP2 IQGAP2 LAMP3 BCL2 COL6A3 MARCO LIPA
MEOX2 CFP PDGFC H3-3B C1QA MCAM FLT3LG IGF1
